GOBP_NUCLEOTIDE_SUGAR_TRANSMEMBRANE_TRANSPORT
Homo sapiens, MSigDB 2026.2.Hs, GO biological process

nucleotide-sugar transmembrane transport

Exact source: GO:0015780

Members (14):
SLC35A1, SLC35A2, SLC35A3, SLC35A4, SLC35A5, SLC35B1, SLC35B4, SLC35C1, SLC35D1, SLC35D2, SLC35D3, SLC35D4, SLC35G3, SLC35H1
